# stress-activated MAPK cascade

Organism: Rattus norvegicus
Source: Gene Ontology annotations
Aspect: biological process
Evidence codes: IBA biological aspect of ancestor; IDA direct assay; IEA electronic annotation; IMP mutant phenotype; ISO sequence orthology; ISS sequence or structural similarity

A MAPK cascade that starts with the activation of a stress-activated MAP kinase cascade.

Genes annotated directly (11):
- Map3k7 (mitogen activated protein kinase kinase kinase 7): involved in, IEA; ISO
- Cryab (crystallin, alpha B): involved in, IMP PMID:18420382
- Mapk14 (mitogen activated protein kinase 14): involved in, IDA PMID:16407200; ISO
- Mapk11 (mitogen-activated protein kinase 11): involved in, IEA; ISO
- Map2k7 (mitogen activated protein kinase kinase 7): involved in, IDA PMID:10051439; IBA; ISO
- Map3k13 (mitogen-activated protein kinase kinase kinase 13): involved in, IBA; IEA; ISO
- Agt (angiotensinogen): involved in, IDA PMID:21367774
- Mapk13 (mitogen activated protein kinase 13): involved in, ISS; ISO
- Cd2ap (CD2-associated protein): acts upstream of or within, ISO
- Map3k20 (mitogen-activated protein kinase kinase kinase 20): involved in, ISS; IBA; IEA; ISO
- Taok2 (TAO kinase 2): involved in, ISS; ISO

Genes annotated directly: involved in, ISO (5):
- Mapk8 (mitogen-activated protein kinase 8)
- Mapk1 (mitogen activated protein kinase 1)
- Map3k5 (mitogen-activated protein kinase kinase kinase 5)
- Map2k6 (mitogen-activated protein kinase kinase 6)
- Mapk3 (mitogen activated protein kinase 3)

Identifier: GO:0051403
Synonyms: stress-activated MAPK signaling pathway; stress-activated MAPK signalling pathway; stress-activated MAPKKK cascade; stress-activated MAPKKK signaling pathway; stress-activated MAPKKK signalling pathway
Parent terms: is a MAPK cascade; is a stress-activated protein kinase signaling cascade
